# retinal ganglion cell axon guidance

Organism: Gallus gallus
Source: Gene Ontology annotations
Aspect: biological process
Evidence codes: IBA biological aspect of ancestor; IDA direct assay; IEA electronic annotation; ISS sequence or structural similarity

The process in which the migration of an axon growth cone of a retinal ganglion cell (RGC) is directed to its target in the brain in response to a combination of attractive and repulsive cues.

Genes annotated directly (3):
- ALCAM (activated leukocyte cell adhesion molecule): involved in, IDA PMID:22421359
- SLIT2 (slit guidance ligand 2): involved in, IBA; IEA
- EFNA5 (ephrin A5): involved in, ISS

Identifier: GO:0031290
Synonyms: retinal ganglion cell axon pathfinding
Parent terms: is a axon guidance
